Organism: Saccharomyces cerevisiae S288C
Source: Saccharomyces Genome Database phenotype annotations

Genes whose perturbation gives this phenotype (2):
- DAK1 (dihydroxyacetone kinase): overexpression, classical genetics, growth using DHA as sole energy and carbon source increased relative to wt PMID:12401799
- DAK2 (dihydroxyacetone kinase): overexpression, classical genetics, growth using DHA as sole energy and carbon source increased relative to wt PMID:12401799

Phenotype: resistance to chemicals: increased (dihydroxyacetone)
Parent terms: is a resistance to chemicals: increased
